GO term: cortical cytoskeleton organization
Species: Arabidopsis thaliana
Database: Gene Ontology annotations
Description: A process that is carried out at the cellular level which results in the assembly, arrangement of constituent parts, or disassembly of cytoskeletal structures in the cell cortex, i.e. just beneath the plasma membrane.
Identifier: GO:0030865
Synonyms: cortical cytoskeleton organisation
Parent terms: is a cytoskeleton organization
Child terms with annotated genes: cortical actin cytoskeleton organization (6); cortical microtubule organization (44)
Aspect: biological process
Evidence codes: IBA biological aspect of ancestor; IMP mutant phenotype; ISS sequence or structural similarity

Genes annotated directly (4):
- EB1C (end binding protein 1C): acts upstream of or within, ISS PMID:14557818
- FASS (tonneau 2 (TON2)): involved in, IMP PMID:11971138; IBA
- TON1A (tonneau family protein): involved in, IMP PMID:18757558
- TON1B (tonneau 1b (TON1b)): involved in, IMP PMID:18757558

Genes annotated directly: involved in, IBA (11):
ROP2 RAC3 ROP1 ROP10 RAC2 ROP9 ARAC1 RAC10 RAC6 ARAC9 ARAC5

Further genes annotated to more specific terms (48):
PFD6 OFP5 OFP1 MAP18 ARPC1B CESA6 GRL SP1L4 DIS2 ZWI SP1L3 PFD1 NEK5 NP2 AT3G23090 PLP3b arpc2b RIP3 MPK4 ARPC1A SP1L5 CSI1 SP1L1 ERH3 AIP3
NEK6 AT4G18570 Nek7 DIS1 CKL6 AT3G01015 PHS1 CLASP PFD3 MAP65-1 GCP4 PCAP1 PLP3a SPK1 SP1L2 PDF2 NP3 AT2G28620 MPK18 PFD5 SPR1 GH9A1 MPB2C
